# ARID5B (AT-rich interaction domain 5B)

Organism: Homo sapiens
Source: DoRothEA, low-confidence levels D and E
Confidence scale: A (highest, curated) to E (lowest, predicted from motifs or co-expression)

Confidence E, positive mode of regulation (722):
PRADC1, MAP3K5, CCDC68, SYNPO2, AHR, MARCHF3, ITGAM, KDM5A, NVL, JAM3, ITPR1, SSNA1, SLC19A2, PDK3, LGALS8, CDV3, APOL3, IL15RA, PPARGC1B, HGF, ZP2, C6orf136, SYT5, SHISA5, GEM,
EBF1, CRACD, GPR183, PDE4D, CCNL2, MARK3, MED11, ITSN1, AXL, PIK3CA, YLPM1, SLC2A10, TMEM45B, PDCD6IP, NPIPB5, CBLB, F9, RASSF1, ADAMTS1, PTPN12, NPIPB3, UGCG, TRIM39, IFT38, RSF1,
HPSE, KLF7, AKAP8L, TES, PFKFB2, MVK, PADI1, COL4A1, GUF1, XPC, HDAC9, NHSL2, WTAP, SPC25, UGT2B15, ESRRG, MRGPRX1, USP32, TXLNB, HECA, SYNE2, SDC4, UBASH3A, UBAP2, UBR4,
CREB5, C3, FST, HIP1R, RAB29, CFHR4, AFF4, IL19, PICALM, PCM1, EHBP1, PPP1R16A, DSE, PRLH, UBAP1, CDH16, GOT2, DCUN1D3, KIF13A, RTL5, CACHD1, RBMS1, HIPK3, STOM, TMF1,
CFAP57, LGI4, MAP3K8, FUCA2, SASH3, RNF122, XRCC4, GLIPR1, MCL1, ARIH1, ITPRIP, TLDC2, SFTPC, RHOU, TRPM8, ELOVL5, FNDC3A, NADK2, SHBG, SPSB1, CLDN10, ELL2, NR2F6, MYCBP, SNX9,
TSHB, CREM, MOB3B, TNFAIP3, C1S, MEIOB, SPART, ABLIM1, UBQLN1, MTTP, TAF1, ALDH1B1, NFKBID, SLC16A10, CHSY1, TNFAIP8, PCSK1, ZSCAN5A, DBH, GTF2H2, MAN2A1, GOLPH3, NPIPA1, IFI16, ALDOC,
ZNF787, ROBO1, PLSCR1, KCNJ2, GPR148, GJD4, KRTAP3-1, NDUFC2-KCTD14, CFAP99, PARD3, EMB, PPP1R15A, KAT6A, MTNR1B, CCDC71L, ZEB1, SLC9B2, ZFYVE28, RAP1B, REV3L, GTF3C5, ETS1, PRRX1, SSRP1, FBXW10B,
RBM7, DNMBP, STEAP2, NDUFC2, KBTBD2, GLTPD2, ANKRD33B, CHST5, ERGIC2, MAML2, ERRFI1, RAB8B, TCP10L3, ANKS6, WNK1, CASP4, DRAXIN, CFH, USP43, FBXO32, RAB31, MAPK8, MAFF, DMBT1, NUP188,
RAB21, SYNRG, ZNF217, LIAS, ENY2, JAK2, OR6C4, CHD6, ZNF385D, CDK8, B4GALT1, UQCC2, IL6ST, STX12, ZNF571, CLIP4, CDR2, C8orf58, HDHD3, PUM1, UBE2W, ABL2, SATB1, SLC38A2, IL6,
FOXH1, ATP10B, CSGALNACT2, GBP2, NR2C2, SLC17A3, SLC35A1, HLA-DQB1, TRIP12, TARBP2, SAC3D1, UQCR10, DLEC1, IGF1, FOXP1, PHF20, ATP6AP1L, PML, CCR5, B3GALT1, NR2C1, NUP153, PLEKHO2, VAPA, RASGEF1B,
RABAC1, YBX3, SAV1, CUL2, DIABLO, GAL3ST3, ELAC2, BCL6, ATP7B, UBE2D3, PELI1, PHC2, ABCB8, RPL32, GNAL, CYB561D2, FILIP1L, NR4A3, CHD1, KLF6, PFDN5, PRR16, TAB2, EVI5L, ZNF43,
SPATA13, ARID5A, TSHZ2, ITGA7, RANBP9, HTR1E, MANSC1, PDLIM1, KPNA6, FBXO8, TCEAL8, ITGA1, NUP98, SP2, COQ9, KRT23, BCR, OR5D13, SLC7A3, SCAP, MGAT4D, SLC22A17, LATS2, FGFR1, CYRIA,
ATP6V1G3, SETD1B, COQ4, SAMD8, FOXA1, MAST4, FNDC3B, CFLAR, AKAP13, NOL8, NRBP1, FAR2, UNC50, NOD2, TMEM223, MYBPH, PRPS2, NRN1, SUSD6, SYNPO2L, DUSP16, TCP11L1, THBS1, WBP1L, TMCO6,
NPIPA5, KMT2C, FRYL, HLA-DQB2, EPS8, HBE1, CNN3, MOK, FCGRT, NCOA7, OSR2, EMSY, IL16, KRTAP23-1, RUBCNL, EIF2AK3, UBL4A, CHMP1B, RCOR3, PHLPP1, CRTC3, GJA10, ATP11C, C1R, ANO3,
WFDC10B, TENM2, GZMB, DENND5B, SEPTIN4, INSC, NXF1, NFIL3, BTG2, CDC5L, CNPY3, SMG6, PLEKHG1, ARHGAP9, RITA1, COA5, CLEC2B, OCRL, LARP4, RANGAP1, CDC37L1, MRPS34, ANTXR2, CPNE2, RHOXF1,
SDCBP, MTRF1, TMEM225, YPEL2, CENPP, IFNG, MAGEE2, RAB7B, TIMM9, USP28, IMP3, VCAM1, MRPS33, CLUH, CGRRF1, STEAP4, INTU, ZNF629, TLR4, ZHX3, TCF4, PIP4K2A, BTG1, PID1, ATP9A,
CPEB4, MARCHF9, ALDH7A1, TXLNG, C9orf78, IGSF3, PLA2G5, SIN3A, FBXW10, MAFK, MIA2, TACC1, FBXL9P, LRCH3, AMIGO2, TAF6L, PHTF1, EML5, QRFPR, ETF1, PXDC1, PRPS1, PRXL2C, CDC7, PNRC1,
ZNF669, EDNRB, VMP1, FOXO1, MROH2A, TBC1D15, NDRG1, ZBTB21, FASTK, SYT8, RIPK2, GNA13, PELI2, BCL10, TIGD6, PPFIA1, OR2M7, ZNF608, ZFP36L2, RMP64, THSD4, LHFPL2, MAP4, FOXC1, ENOX2,
HNRNPM, OR51T1, YBX2, PTH2R, PNPLA8, ATP11B, GHR, SERPING1, MUC4, A1CF, PPP2R5A, HMGXB3, NSD1, SOD2, SH3RF1, SRGN, DNAH9, PRKAR1A, PLK5, CCDC88C, LYZL6, HSD17B10, ACVR1, PHLDA1, KLF9,
VTCN1, YAP1, HSD11B2, PLXDC2, FLNC, RILPL2, FIRRM, TXNDC9, SLC4A7, AIFM1, DCC, UBE2H, IL1B, SWAP70, GPR50, CCDC187, ABCC9, AVPR1A, CD53, OR51B5, IFFO1, APOL4, TCF25, MBNL1, KCTD10,
ELF1, CFAP92, UBAP1L, RND3, AGO2, VPS41, PPP2R2A, MYC, ADORA1, TGFBRAP1, CEP131, IPCEF1, TMEM40, SH3BP5, OSMR, CREBZF, BICC1, POLR1E, NPIPA7, GABARAPL1, PHF8, TOR2A, DEPP1, POLR2B, ATM,
ACSL4, KIF22, SIMC1, HGH1, ABI1, EDARADD, ACBD4, OR4A16, PLSCR5, TICRR, PDS5B, ESD, C11orf96, AKAP12, FYN, RLF, TBC1D5, MTIF2, CEBPD, PALM2AKAP2, MUSK, CLEC2D, TTC19, CDH4, ZBTB10,
NCAPG, PLA2G6, MBD6, TRMT10A, DMD, GOLGB1, DIP2B, CLASP1, PTPN6, GTF3C3, CRIM1, SLC4A10, MAPK1IP1L, SCRIB, USP53, MACROH2A2, ADGRV1, PAQR8, SV2C, CARD10, DGKA, PTGS2, ZNF212, DOLPP1, YWHAH,
FXYD7, SERPINB11, G6PC3, TMEM181, TNNI1, SPRY1, WWP2, ABL1, GADD45A, SASH1, FGD4, UAP1, ESYT2, JPT1, PDGFRA, NDUFA6, FOSL2, TSEN15, APOC2, CAMSAP2, VGLL3, RLIM, HBP1, SERTAD1, ADGRF4,
TGFBR3, NT5DC2, RNF19A, ZNF730, LRRC8C, HROB, HYOU1, COA3, SLC20A2, CDS2, GIMAP4, IL1R1, NAP1L1, MSANTD3, DNAJB4, GPR174, NPAT, ELMO2, EPB41L3, PHF20L1, KIAA1217, DENND4A, SPRY2, DLC1, KLK6,
CSF3R, PTPA, ABCA1, NNMT, CHAC2, PTGER2, C9orf72, BKGD, CTDSPL2, SLC1A3, SMAD4, FRMD7, IL2RG, FOXO3, GRIP1, EVL, NPC1, LONRF1, BACH1, FAM169A, NEB, CLDND1, TGFB3, TTC5, GPRC5B,
NDUFS3, DEPDC1B, TRGC1, RERE, AMBRA1, ASPA, KANSL2, EID2, STK38L, DEDD, GFPT2, ZFAND5, TMTC1, GALNT1, DST, ADAMTS3, SLC39A14, TCF15, CCDC106, TSC22D2, TMEM231, RHBDD3, TNFRSF1B, EPAS1, SULT1A2,
ZNF331, UPF1, DYRK3, ALOX5AP, IRS2, FGF7, MCAT, PARP11, EXOC5, LPP, PPP1R12B, NECAB1, MMAB, NUDT16L1, ZNF680, TCP10L2, GABRR1, FGR, BHMT, ARHGEF7, LMCD1, TSPAN16, KIAA0930, BLOC1S6, MCRIP2,
MTHFD2, GDF5, KCTD20, CCDC124, ECM2, MCRS1, NUP93, ASAP1, PRSS3, HRH1, TPM4, CIART, MLXIP, HIVEP2, LPAR1, STON1, VEZF1, CNTRL, NDUFS4, DCP1A, PHLDB2, LRCH1
